# protein folding chaperone complex

Organism: Saccharomyces cerevisiae S288C
Source: Gene Ontology annotations
Aspect: cellular component
Evidence codes: IBA biological aspect of ancestor; IMP mutant phenotype; IPI physical interaction

A protein complex required for the non-covalent folding or unfolding, maturation, stabilization or assembly or disassembly of macromolecular structures. Usually active during or immediately after completion of translation. Many chaperone complexes contain heat shock proteins.

Genes annotated directly (11):
- ADD66 (Add66p): part of, IPI PMID:22930756
- CCS1 (copper chaperone CCS1): part of, IPI PMID:10426947
- IRC25 (Irc25p): part of, IPI PMID:18278057
- LOC1 (Loc1p): part of, IMP PMID:31779129
- MDJ1 (Mdj1p): part of, IPI with SSC1 PMID:8943361
- PBA1 (Pba1p): part of, IPI PMID:22930756
- POC4 (Poc4p): part of, IPI PMID:18278057
- PUF6 (Puf6p): part of, IMP PMID:31779129
- SSZ1 (ribosome-associated complex protein SSZ1): part of, IPI PMID:11274393
- YNR021W (uncharacterized protein): part of, IBA
- ZUO1 (zuotin): part of, IPI PMID:11274393

Further genes annotated to more specific terms (9):
CCT8, CCT4, TCP1, CCT7, CDC37, CCT3, CCT2, CCT5, CCT6

Identifier: GO:0101031
Parent terms: is a intracellular protein-containing complex
Child terms with annotated genes: chaperonin-containing T-complex (8); HSP90-CDC37 chaperone complex (1)
